# smooth muscle hypertrophy

Organism: Rattus norvegicus
Source: Gene Ontology annotations
Aspect: biological process
Evidence codes: IMP mutant phenotype

The enlargement or overgrowth of all or part of an organ due to an increase in size of its smooth muscle cells without cell division. Physiological hypertrophy is a normal process during development, and can also occur in mature structures on demand. In the uterus, smooth muscle cells undergo hypertrophy during pregnancy.

Genes annotated directly (1):
- Cyba (cytochrome b-245 alpha chain): involved in, IMP PMID:8798532

Identifier: GO:0014895
Parent terms: is a smooth muscle adaptation; is a muscle hypertrophy
